Organism: Candida parapsilosis CDC317
Source: Gene Ontology annotations
Aspect: biological process
Evidence codes: IEA electronic annotation

Genes annotated directly (2):
- RAD32 (DNA-directed DNA polymerase eta): acts upstream of or within, IEA
- REV3 (Rev3p): acts upstream of or within, IEA

Further genes annotated to more specific terms (1):
- POL30 (proliferating cell nuclear antigen)

GO term: translesion synthesis
The replication of damaged DNA by synthesis across a lesion in the template strand; a specialized DNA polymerase or replication complex inserts a defined nucleotide across from the lesion which allows DNA synthesis to continue beyond the lesion. This process can be mutagenic depending on the damaged nucleotide and the inserted nucleotide.
Identifier: GO:0019985
Synonyms: bypass DNA synthesis
Parent terms: is a DNA damage tolerance; is a DNA synthesis involved in DNA replication
Child terms with annotated genes: error-prone translesion synthesis (1)
